Organism: Xenopus laevis
Source: Gene Ontology annotations
Aspect: molecular function
Evidence codes: IEA electronic annotation

Genes annotated directly (2):
- dut.S (deoxyuridine triphosphatase S homeolog): enables, IEA
- dut.L (deoxyuridine triphosphatase L homeolog): enables, IEA

GO term: dUTP diphosphatase activity
Catalysis of the reaction: dUTP + H2O = dUMP + H+ + diphosphate.
Identifier: GO:0004170
Synonyms: dUTP pyrophosphatase activity
Parent terms: is a nucleoside triphosphate diphosphatase activity
